Set: meiotic spindle (GO:0072687)
Species: Caenorhabditis elegans
Database: WormEnrichr library GO Cellular Component 2018
Set type: genes annotated to a Gene Ontology cellular component

Genes (10):
- Y19D2B.1 (Tubulin_C domain-containing protein)
- tba-9 (Tubulin alpha chain)
- tpxl-1 (TPX2 domain-containing protein)
- klp-7 (Kinesin-like protein)
- tba-6 (Tubulin alpha chain)
- tba-1 (Tubulin alpha chain)
- rec-8 (Meiotic recombination protein rec-8)
- sep-1 (Separin homolog sep-1)
- zyg-9 (Zygote defective protein 9)
- csc-1 (Chromosome segregation and cytokinesis defective protein 1)
